# transducin

Organism: Homo sapiens
Source: Harmonizome dataset GeneRIF Biological Term Annotations
Set type: biological term
Association: gene-biological term associations from literature-supported statements describing functions of genes
Measurement: association by literature curation

Genes (13):
- EIF1AY (eukaryotic translation initiation factor 1A Y-linked)
- TBL1Y (transducin beta like 1 Y-linked)
- GNAZ (G protein subunit alpha z)
- WNT5A (Wnt family member 5A)
- SFRP2 (secreted frizzled related protein 2)
- NLGN4Y (neuroligin 4 Y-linked)
- GNAT2 (G protein subunit alpha transducin 2)
- UBE2D3 (ubiquitin conjugating enzyme E2 D3)
- GNAS (GNAS complex locus)
- UNC119 (unc-119 lipid binding chaperone)
- UBE2L3 (ubiquitin conjugating enzyme E2 L3)
- GUCY2D (guanylate cyclase 2D, retinal)
- RHO (rhodopsin)
